Organism: Homo sapiens
Source: CellMarker 2.0
Tissue: Liver
Condition: normal

Marker genes (9):
- MYC (MYC proto-oncogene, bHLH transcription factor): experiment (PMID 32351704)
- TCF7 (transcription factor 7): experiment (PMID 32351704)
- SOCS3 (suppressor of cytokine signaling 3): experiment (PMID 32351704)
- TSHZ2 (teashirt zinc finger homeobox 2): experiment (PMID 32351704)
- CCR7 (C-C motif chemokine receptor 7): experiment (PMID 32351704)
- NOSIP (nitric oxide synthase interacting protein): experiment (PMID 32351704)
- MAL (mal, T cell differentiation protein (MAL blood group)): experiment (PMID 32351704)
- LEF1 (lymphoid enhancer binding factor 1): experiment (PMID 32351704)
- SELL (selectin L): experiment (PMID 32351704)

Cell type: Naive CD4 T cell, Liver
Papers: Single-cell RNA sequencing reveals the heterogeneity of liver-resident immune cells in human. Cell discovery 2020 (PMID 32351704)
